Intracerebral periventricular calcifications
Homo sapiens, Human Phenotype Ontology gene annotations

The presence of calcium deposition in the cerebral white matter surrounding the cerebral ventricles.

Identifier: HP:0007229
Parent terms: is a Cerebral calcification

Genes with this phenotype in their diseases (9):
- CMPK2 (cytidine/uridine monophosphate kinase 2): Idiopathic Basal Ganglia Calcification 10 (OMIM:621018, 2/3)
- CPT2 (carnitine palmitoyltransferase 2): carnitine palmitoyl transferase II deficiency, neonatal form (OMIM:608836); Carnitine palmitoyl transferase II deficiency, neonatal form (ORPHA:228308, occasional)
- ESAM (endothelial cell adhesion molecule): neurodevelopmental disorder with intracranial hemorrhage, seizures, and spasticity (OMIM:620371, 2/2)
- IFIH1 (interferon induced with helicase C domain 1): Aicardi-Goutieres syndrome 7 (OMIM:615846, 2/5)
- NAA60 (N-alpha-acetyltransferase 60, NatF catalytic subunit): basal ganglia calcification, idiopathic, 9, autosomal recessive (OMIM:620786, 1/9)
- SAMHD1 (SAM and HD domain containing deoxynucleoside triphosphate triphosphohydrolase 1): Aicardi-Goutieres syndrome 5 (OMIM:612952, 12/19)
- SLC2A1 (solute carrier family 2 member 1): Stomatin-Deficient Cryohydrocytosis with Mental Retardation, Seizures, Cataracts, and Massive Hepatosplenomegaly (OMIM:608885, 1/1); Hereditary cryohydrocytosis with reduced stomatin (ORPHA:168577, occasional)
- SNORD118 (small nucleolar RNA, C/D box 118): Leukoencephalopathy with calcifications and cysts (ORPHA:542310, frequent)
- TREX1 (three prime repair exonuclease 1): Aicardi-Goutieres syndrome 1 (OMIM:225750, 1/1)
